Set: cGMP biosynthetic process (GO:0006182)
Species: Drosophila melanogaster
Database: FlyEnrichr library GO Biological Process 2018
Set type: genes annotated to a Gene Ontology biological process

Genes (12):
CG10738, CG3216, Gyc89Da, Gycbeta100B, Gyc89Db, CG34357, Gyc32E, CG33958, Gyc88E, CG31183, Gyc76C, Gycalpha99B
